# creatine transmembrane transporter activity

Organism: Xenopus laevis
Source: Gene Ontology annotations
Aspect: molecular function
Evidence codes: ISS sequence or structural similarity

Enables the transfer of creatine from one side of a membrane to the other. Creatine is a compound synthesized from the amino acids arginine, glycine, and methionine that occurs in muscle.

Genes annotated directly (1):
- slc16a12.S (solute carrier family 16 member 12 S homeolog): enables, ISS

Identifier: GO:0005308
Parent terms: is a monocarboxylic acid transmembrane transporter activity; is a modified amino acid transmembrane transporter activity
